Organism: Canis lupus familiaris
Source: Gene Ontology annotations
Aspect: molecular function
Evidence codes: IEA electronic annotation

Genes annotated directly (1):
- KAT2A (lysine acetyltransferase 2A): enables, IEA

Further genes annotated to more specific terms (38):
KAT14, ATAT1, NAT8, NAA20, ESCO2, A0A8I3QNW7, ING3, KAT5, NAA50, RENBP, KAT6B, GTF2B, KAT6A, NAT9, A0A8I3PPJ5, BLOC1S1, NAA11, GTF3C4, CREBBP, MCM3AP, HAT1, A0A8I3NIK5, ESCO1, KAT2B, NAA40,
TAF1, BRPF1, KAT7, CLOCK, BRPF3, NAA30, NCOA3, NCOA1, ATF2, EP300, KAT8, TAF10, NAA60

GO term: protein N-acyltransferase activity
Catalysis of the reaction: an acyl-CoA + L-lysyl-[protein] = N6-acyl-L-lysyl-[protein] + CoA + H+.
Identifier: GO:0140186
Synonyms: protein acyltransferase activity
Parent terms: is a acyltransferase activity, transferring groups other than amino-acyl groups; is a catalytic activity, acting on a protein
Child terms with annotated genes: protein N-acetyltransferase activity (39)
